Gene list: outgrowth
Species: Homo sapiens
Database: Harmonizome dataset GeneRIF Biological Term Annotations
Set type: biological term
Association: gene-biological term associations from literature-supported statements describing functions of genes
Measurement: association by literature curation

Genes (205):
CDC42, F8, CDK16, CBFA2T2, PLXNB3, PTPRM, LAMC1, FAS, SNCAIP, JAK3, MYLIP, DPYSL5, NDN, MAPK3, JUN, NRTN, MGAT5B, ZNF804A, ERBB3, CYFIP1, EPHA1, PRKCD, HMMR, EPO, ZFYVE27,
KCNH2, FGF1, GFI1, NEUROG1, CAMK2B, GFRA2, AR, ARHGAP33, NTNG1, CD40, ACHE, GPR50, LY75, SLITRK1, TRIO, CDH3, APP, HDGFL3, FZD3, OGN, ADD2, CDK5, GAP43, MIR130A, TNFSF13B,
NTRK1, DIAPH1, NCAM1, RHOQ, CASK, DSCAM, KCNJ9, LRRK2, GATA3, KLF2, NTRK2, LAMA1, TSC1, CNTN2, ITGB1, CD44, MMP3, MAPK1, VAV2, FLT3, SMN1, REG1A, NT5C2, GDNF, SLC25A12,
IL1RAPL1, CNP, PRKCI, DGKA, DVL2, FGFR1, SPRY2, FGF10, ARHGAP32, DGKB, PNPLA6, WWOX, PSEN1, PTPN11, MAP2, RAP1A, LRRC4C, SPTBN1, BCCIP, EXTL3, VAPA, SNAI2, SPAST, IGFBP2, SOD1,
IGF2, NDEL1, NFASC, ARHGEF25, SLIT1, PALLD, HBEGF, RND2, SNCA, FGF2, MAP4, GADD45A, APOE, FYN, LMO4, SYN1, RAP1GAP, GRN, WASF1, TSC2, RTN4, DPYSL2, CD9, NEK4, MMP14,
FRMD7, ADAM12, SERPINF1, DTNBP1, RELA, EPHA8, CNPY2, SELL, ABL1, NTN1, TGFBI, NOS3, PRKCE, MIR126, MMP9, FN1, ALS2, DISC1, TWF2, RTN4R, RAPGEF2, KLHL1, DOK4, CDH1, BMP2,
VCAN, SLIT3, TOR1A, SS18L1, SHB, CTSD, DOCK3, TERT, COL1A1, MARCKS, KIF5B, CHRNA7, TNFRSF19, TP63, PAK1, PHACTR3, MAPK8, LEF1, JAG1, STX16, HOXB9, ARHGAP20, NAV1, ARHGDIA, GRIN1,
GSK3B, PRAG1, SELENBP1, EGFR, BCL11A, LRP1, CIB1, FKBP4, SIRT1, FUT9, BCR, VWF, POSTN, PDGFB, WNT3A, SH2B1, GAK, ALK, TP53, ARHGAP1, SLIT2, CAMSAP2, STAT3, GNAI1, GJD3,
ITGA9, LAMA3, RHOA, STMN2, CD40LG
